Organism: Xenopus tropicalis
Source: Alliance of Genome Resources disease annotations
Evidence codes: IEA electronic annotation

Associated genes (1):
- chat (choline O-acetyltransferase): implicated via orthology, IEA based on CHAT (Hsa); IEA based on CHAT (Hsa), Chat (Mmu)

Disease: congenital myasthenic syndrome 6
A congenital myasthenic syndrome characterized by autosomal recessive inheritance of a presynaptic defect resulting in onset of muscle weakeness in infancy or early childhood and a tendency to have sudden apneic episodes that has material basis in homozygous or compound heterozygous mutation in the CHAT gene on chromosome 10q.
Identifier: DOID:0110671
Synonyms: CHAT-related condition; CMS1A2; CMS6; CMSEA; CMS Ia2; congenital myasthenic syndrome 6, presynaptic
Parent terms: is a autosomal recessive disease; is a congenital myasthenic syndrome; is a myasthenia gravis; is a Apnea
